Organism: Homo sapiens
Source: Enrichr library Rummagene signatures
Set type: gene sets mined from supplementary tables of open-access papers
Resource: https://rummagene.com/

Labelled down (97):
- PLCB4 (phospholipase C beta 4)
- NFIB (nuclear factor I B)
- RND3 (Rho family GTPase 3)
- ID1 (inhibitor of DNA binding 1)
- ERBB2 (erb-b2 receptor tyrosine kinase 2)
- GRK5 (G protein-coupled receptor kinase 5)
- KIT (KIT proto-oncogene, receptor tyrosine kinase)
- PHF3 (PHD finger protein 3)
- WDR37 (WD repeat domain 37)
- FZD2 (frizzled class receptor 2)
- SMAD3 (SMAD family member 3)
- RXRA (retinoid X receptor alpha)
- DYRK1A (dual specificity tyrosine phosphorylation regulated kinase 1A)
- PRKCE (protein kinase C epsilon)
- PTPN21 (protein tyrosine phosphatase non-receptor type 21)
- SLC67A1 (solute carrier family 67 member 1)
- ATRX (ATRX chromatin remodeler)
- ATRN (attractin)
- NR3C1 (nuclear receptor subfamily 3 group C member 1)
- DMAC2L (distal membrane arm assembly component 2 like)
- NRP1 (neuropilin 1)
- COL3A1 (collagen type III alpha 1 chain)
- TGFBR2 (transforming growth factor beta receptor 2)
- CITED2 (Cbp/p300 interacting transactivator with ED-rich tail 2)
- COL5A2 (collagen type V alpha 2 chain)
- VAV2 (vav guanine nucleotide exchange factor 2)
- MET (MET proto-oncogene, receptor tyrosine kinase)
- INSIG1 (insulin induced gene 1)
- RGS4 (regulator of G protein signaling 4)
- IGF1R (insulin like growth factor 1 receptor)
- PIK3R3 (phosphoinositide-3-kinase regulatory subunit 3)
- AGGF1 (angiogenic factor with G-patch and FHA domains 1)
- CDON (cell adhesion associated, oncogene regulated)
- RUNX1 (RUNX family transcription factor 1)
- SLC7A1 (solute carrier family 7 member 1)
- RASA2 (RAS p21 protein activator 2)
- DLG1 (discs large MAGUK scaffold protein 1)
- APBB2 (amyloid beta precursor protein binding family B member 2)
- SYNJ2 (synaptojanin 2)
- ATP2C1 (ATPase secretory pathway Ca2+ transporting 1)
- ICA1 (islet cell autoantigen 1)
- CDKN1B (cyclin dependent kinase inhibitor 1B)
- BMPR1A (bone morphogenetic protein receptor type 1A)
- SFMBT1 (Scm like with four mbt domains 1)
- COL1A1 (collagen type I alpha 1 chain)
- PLPP3 (phospholipid phosphatase 3)
- SDC2 (syndecan 2)
- MRPS31 (mitochondrial ribosomal protein S31)
- PPARG (peroxisome proliferator activated receptor gamma)
- SRI (sorcin)
- PTEN (phosphatase and tensin homolog)
- DDAH1 (dimethylarginine dimethylaminohydrolase 1)
- PDLIM5 (PDZ and LIM domain 5)
- TJP1 (tight junction protein 1)
- ACVR2A (activin A receptor type 2A)
- SIPA1L1 (signal induced proliferation associated 1 like 1)
- NIPBL (NIPBL cohesin loading factor)
- PEX14 (peroxisomal biogenesis factor 14)
- ADD3 (adducin 3)
- MAP1B (microtubule associated protein 1B)
- CACNA1A (calcium voltage-gated channel subunit alpha1 A)
- TFPI (tissue factor pathway inhibitor)
- FHL2 (four and a half LIM domains 2)
- MTA1 (metastasis associated 1)
- CCN1 (cellular communication network factor 1)
- COL1A2 (collagen type I alpha 2 chain)
- PIAS3 (protein inhibitor of activated STAT 3)
- MAP2K5 (mitogen-activated protein kinase kinase 5)
- COL11A1 (collagen type XI alpha 1 chain)
- YTHDC1 (YTH N6-methyladenosine RNA binding protein C1)
- ADGRL2 (adhesion G protein-coupled receptor L2)
- NR1D2 (nuclear receptor subfamily 1 group D member 2)
- ANXA4 (annexin A4)
- ABCC1 (ATP binding cassette subfamily C member 1 (ABCC1 blood group))
- IGFBP5 (insulin like growth factor binding protein 5)
- SMAD7 (SMAD family member 7)
- ATXN1 (ataxin 1)
- LDLR (low density lipoprotein receptor)
- SPOP (speckle type BTB/POZ protein)
- PRDM2 (PR/SET domain 2)
- ANXA2 (annexin A2)
- NOTCH2 (notch receptor 2)
- NFKB1 (nuclear factor kappa B subunit 1)
- VLDLR (very low density lipoprotein receptor)
- ATP2B1 (ATPase plasma membrane Ca2+ transporting 1)
- KALRN (kalirin RhoGEF kinase)
- PRKCA (protein kinase C alpha)
- LAMC1 (laminin subunit gamma 1)
- PMP22 (peripheral myelin protein 22)
- BCKDHB (branched chain keto acid dehydrogenase E1 subunit beta)
- ANXA2P2 (annexin A2 pseudogene 2)
- CAP2 (cyclase associated actin cytoskeleton regulatory protein 2)
- CDC42BPA (CDC42 binding protein kinase alpha)
- GJA1 (gap junction protein alpha 1)
- NEK7 (NIMA related kinase 7)
- DUSP1 (dual specificity phosphatase 1)
- MAPK14 (mitogen-activated protein kinase 14)

Gene list: PMC6042247-NIHMS966841-supplement-Sup Table 2.xlsx-HALLMARK UV RESPONSE DN xls-PROBE
Study: PMC6042247
